# lactoperoxidase activity

Organism: Drosophila melanogaster
Source: Gene Ontology annotations
Aspect: molecular function
Evidence codes: IDA direct assay; IEA electronic annotation

Catalysis of the reaction: 2 a phenolic donor + H2O2 = 2 a phenolic radical donor + 2 H2O.

Genes annotated directly (2):
- Pxd (Peroxidase): enables, IDA PMID:15979004; IEA
- Pxt (Peroxinectin-like): enables, IEA

Identifier: GO:0140825
Parent terms: is a peroxidase activity
